MET activates RAP1 and RAC1
Homo sapiens, Harmonizome dataset Reactome Pathways 2024

Link: https://reactome.org/PathwayBrowser/#/R-HSA-8875555
Set type: pathway
Association: protein-pathway associations from curated pathways
Measurement: association by literature curation

Genes (11):
- CRKL (CRK like proto-oncogene, adaptor protein)
- RAC1 (Rac family small GTPase 1)
- CRK (CRK proto-oncogene, adaptor protein)
- GAB1 (GRB2 associated binding protein 1)
- DOCK7 (dedicator of cytokinesis 7)
- MET (MET proto-oncogene, receptor tyrosine kinase)
- GRB2 (growth factor receptor bound protein 2)
- RAP1B (RAP1B, member of RAS oncogene family)
- HGF (hepatocyte growth factor)
- RAPGEF1 (Rap guanine nucleotide exchange factor 1)
- RAP1A (RAP1A, member of RAS oncogene family)
